Organism: Mus musculus
Source: miEAA, NPInter mature

microRNAs (1):
- mmu-miR-185-5p

microRNA set: mmu circ 0015698
